Set: tight skin
Species: Mus musculus (genes given as human orthologs)
Database: Harmonizome dataset MPO Gene-Phenotype Associations
Link: http://www.informatics.jax.org/searches/Phat.cgi?id=MP:0001198
Set type: phenotype
Association: gene-phenotype associations from phenotyping studies of knockout mice
Measurement: association by various assays depending on phenotype

Genes (11):
ABCA12, CHUK, DGAT2, FBN1, FOXP3, FST, IRF6, KDF1, RYR1, SLC27A4, TGM1
